# hamartomas

Organism: Homo sapiens
Source: Harmonizome dataset GeneRIF Biological Term Annotations
Set type: biological term
Association: gene-biological term associations from literature-supported statements describing functions of genes
Measurement: association by literature curation

Genes (7):
- STK11 (serine/threonine kinase 11)
- NF2 (NF2, moesin-ezrin-radixin like (MERLIN) tumor suppressor)
- SHH (sonic hedgehog signaling molecule)
- RAD51B (RAD51 paralog B)
- LPP (LIM domain containing preferred translocation partner in lipoma)
- HMGA2 (high mobility group AT-hook 2)
- GLI3 (GLI family zinc finger 3)
